Organism: Candida parapsilosis CDC317
Source: Gene Ontology annotations
Aspect: molecular function
Evidence codes: IEA electronic annotation

Genes annotated directly (2):
- CPAR2_302370: enables, IEA
- MIS12 (Mis12p): enables, IEA

GO term: methylenetetrahydrofolate dehydrogenase (NADP+) activity
Catalysis of the reaction: (6R)-5,10-methylene-5,6,7,8-tetrahydrofolate + NADP+ = (6R)-5,10-methenyltetrahydrofolate + NADPH.
Identifier: GO:0004488
Parent terms: is a oxidoreductase activity, acting on the CH-NH group of donors, NAD or NADP as acceptor
